Organism: Homo sapiens
Source: Harmonizome dataset GeneRIF Biological Term Annotations
Set type: biological term
Association: gene-biological term associations from literature-supported statements describing functions of genes
Measurement: association by literature curation

Genes (124):
PALS1, PTEN, ATP2B4, ERBB2, GOLPH3, SDCBP2, PDZD2, YAP1, HTRA1, WWTR1, MIR134, PLXNB1, SSTR3, MPP1, ITGA5, SNX27, USH1G, FSBP, PSEN1, SCRIB, PDZK1, PARD6A, ADRB1, HTRA2, ERBIN,
MYO18A, PLK1, PARD3, HTRA3, ARHGEF12, GUCY2C, GOPC, GORASP1, GABBR2, SNTG2, GNG13, PTGIR, NHERF2, DDR1, RAB11A, CTNNB1, SNTA1, APC, MIR487B, SP1, FRMPD1, SNTB1, ERBB4, NOS1AP, RAP1A,
LIN7C, SST, TJP2, GIPC1, NOS1, RADIL, PTPN3, NOS2, ADRA1D, NHERF4, TAMALIN, RAPGEF6, GPER1, SDCBP, TRAPPC4, MIR655, JAG1, VAC14, DLG1, ITGA6, MAGI2, SSTR5, ELF2, NLGN1, LNX1,
MPP7, EDNRA, KIF14, SLC22A11, CSK, AMOT, PDZD8, TJP1, BCR, SOD1, CXCR2, SCARB1, ADIPOR1, CCR5, PDLIM1, LIN7A, PKD2, GJA1, LDB3, EZR, APBA3, WHRN, SLC26A3, SNTB2, UBE3A,
CFTR, PATJ, TAX1BP3, SDC1, NRXN1, KCNA3, VPS26A, PTPN13, PICK1, MPDZ, ATP7A, NET1, PLCB3, GPSM1, ABCA1, TIAM1, AFDN, MAGI1, NHERF1, DLG4, PTPN4, PDZD4, RHOA, HTR2C

Set: pdz
